Organism: Mus musculus
Source: Gene Ontology annotations
Aspect: biological process
Evidence codes: IMP mutant phenotype

Genes annotated directly (1):
- Nherf1 (NHERF family PDZ scaffold protein 1): acts upstream of or within, IMP PMID:12952857; IMP PMID:16249272

Further genes annotated to more specific terms (1):
Stc1

GO term: regulation of renal phosphate excretion
Any process that modulates the frequency, rate or extent of renal phosphate excretion.
Identifier: GO:1903402
Synonyms: regulation of renal phosphate ion excretion
Parent terms: is a regulation of excretion; is a regulation of renal system process
Regulates: regulates renal phosphate excretion
Child terms with annotated genes: negative regulation of renal phosphate excretion (1)
